anterior lateral mesoderm
Danio rerio, FishEnrichr library Phenotype GeneRIF

Set type: genes linked to the term through PubMed papers that mention both

Genes (10):
- gata1a (GATA binding protein 1a)
- vangl2 (VANGL planar cell polarity protein 2)
- etsrp (ETS1-related protein)
- smoc2 (SPARC related modular calcium binding 2)
- wnt8a (wingless-type MMTV integration site family, member 8a)
- tbxta (T-box transcription factor Ta)
- tbx16 (T-box transcription factor 16)
- hand2 (heart and neural crest derivatives expressed 2)
- mpx (myeloid-specific peroxidase)
- 192346
